ZNF354C (Homo sapiens): relations recorded in curated interaction databases

ZNF354C interacts with ASS1 (IntAct/BioGRID) [PMID 28514442, 33961781]; CALML3 (IntAct/BioGRID) [PMID 28514442]; CBLIF (BioGRID) [PMID 33961781]; CBX5 (IntAct/BioGRID) [PMID 28514442]; CCDC6 (BioGRID) [PMID 32296183]; CENPB (IntAct/BioGRID) [PMID 28514442, 33961781]; CUL3 (BioGRID) [PMID 35563538]; HDAC6 (BioGRID) [PMID 32869873]; IGHG1 (IntAct) [PMID 28514442]; IGHG2 (IntAct) [PMID 28514442]; IPO8 (IntAct/BioGRID) [PMID 28514442]; LHX3 (BioGRID) [PMID 32296183]; LHX4 (BioGRID) [PMID 32296183]; LINC00624 (BioGRID) [PMID 32869873]; LMO1 (BioGRID) [PMID 32296183]; LRP4 (IntAct/BioGRID) [PMID 28514442, 33961781]; PPP2R5A (BioGRID) [PMID 28514442]; PPP2R5B (BioGRID) [PMID 28514442]; RICTOR (BioGRID) [PMID 35973513]; S100A7 (IntAct/BioGRID) [PMID 28514442, 33961781]; SERPINB4 (IntAct/BioGRID) [PMID 28514442, 33961781]; SIRT1 (IntAct/BioGRID) [PMID 28514442, 33961781]; SORL1 (IntAct/BioGRID) [PMID 28514442, 33961781]; SRY (BioGRID) [PMID 19850934]; TRIM28 (IntAct/BioGRID) [PMID 19850934, 28514442, 32869873, 33961781].
ZNF354C interacts with TRIM39 (IntAct/BioGRID) [PMID 28514442, 33961781]; USP34 (IntAct/BioGRID) [PMID 28514442]; ZNF449 (BioGRID) [PMID 33961781]; ZNF888 (IntAct/BioGRID) [PMID 28514442, 33961781].